deadenylation-dependent decapping of nuclear-transcribed mRNA
Danio rerio, Gene Ontology annotations

Cleavage of the 5'-cap of a nuclear mRNA triggered by shortening of the poly(A) tail to below a minimum functional length.

Identifier: GO:0000290
Synonyms: deadenylation-dependent decapping of nuclear mRNA; deadenylylation-dependent decapping
Parent terms: is a nuclear-transcribed mRNA catabolic process; is a mRNA methylguanosine-cap decapping; part of nuclear-transcribed mRNA catabolic process, deadenylation-dependent decay
Aspect: biological process
Evidence codes: IBA biological aspect of ancestor; IEA electronic annotation; ISS sequence or structural similarity

Genes annotated directly (4):
- dcp1a (decapping mRNA 1A): involved in, IEA
- dcps (decapping enzyme, scavenger): involved in, IEA; IBA
- patl1 (PAT1 homolog 1, processing body mRNA decay factor): involved in, IEA; ISS; IBA
- patl2 (PAT1 homolog 2): involved in, IEA; IBA
